# SPZ1 (spermatogenic leucine zipper 1)

Organism: Homo sapiens
Source: ChEA3, ARCHS4 co-expression library
Content: the 300 genes whose expression follows the factor's most closely across public RNA-seq samples

Co-expressed genes (300):
CABS1 SMCP GOLGA6D CCDC196 TPPP2 BPIFA3 SPATA31D5P FSCB ACSBG2 ODF1 SPATA3 GARIN3 TMCO5B LELP1 SPANXN5 TXNDC2 SRRM5 CCDC54 UBQLN3 DUSP21 GOLGA6B TSSK2 PRM2 SPATA31D1 PGK2
TCP11 GOLGA6L2 KIF2B GOLGA6L22 GARIN1B OR7E156P SPATA31F1 SPATA31D3 GOLGA6L7 TRIM42 AKAP4 LRTM3 VN1R32P TBC1D28 GARIN6 PPP1R2C HSFY1P1 PRNT UBQLNL TPD52L3 PRR30 GTSF1L RNF151 PCSK4 SPATA31A1
SPATA31C2 SMKR1 GOLGA6L10 GOLGA6L6 GOLGA6L5P TBC1D3P1 GOLGA6A MS4A14 FUNDC2P2 DNAJB8 HOMER2P2 ZCCHC13 ADAM6 TNP1 FAM187B RGS22 GOLGA6L3P GTF2IP20 SPPL2C SPATA31A5 SPATA31A3 TBC1D3B TSSK1B GARIN5B TBC1D3G
TBC1D3F ACTRT2 H1-7 EVX2 SPATA31F2P OR7E104P CIMAP1D TBC1D3P2 HMGB4 OR2H1 CALR3 FAM186A GTF2IP12 PRM1 BOD1L2 NSUN4 SPATA31C1 SPATA32 CTAGE1 GIGYF2 OR11K1P PRM3 CFAP144P1 NUP210P1 PRSS37
ACTL7B FNDC8 UBL4B TMEM31 PDSS1P2 MROH5 GOLGA2P6 TMEM191C STPG3 CST8 LRRIQ4 ACTRT1 RNASEH1P2 PAGE3 TSSK6 NPIPB4 RNASE11 GOLGA6C CPAP SUN5 GOLGA8F CCDC188 GARIN4 ZDHHC19 CCDC185
HLA-F HOMER2P1 DRICH1 TBC1D26 SPANXN1 CAPZA3 CLK2P1 FBXO39 FAM238B LRRC37A6P ETNK2 NPIPB6 GARIN2 TRMT5 ARL2BPP3 GOLGA8T CABYR GOLGA6L17P SPATA31E1 H1-9P AP2A1 SH3GL3 TEX38 RNF148 ANKRD30BP3
CCDC63 SPATA12 TMEM191A SPATA19 PROCA1 AKAP1 AXDND1 TTLL8 DNAJC4 SLFNL1 IRGC MARCHF10 GOLGA8G ELOA2 HSPA1L SPATC1 MROH7 NPIPB7 PRSS58 SPATA31A6 MTRNR2L11 TTLL6 POLR1HASP HNRNPLP2 PFN3
TMPRSS4 CYLC2 MYH7B SLC25A1P3 CCDC187 CCDC136 SPEM1 TEKT5 RGPD3 EVX1 RAD21L1 ST6GALNAC2 OR7E101P NEFHP1 DNAJB3P HSFY1 NT5C1B CBY2 NUPR2 LMNTD2 EIF4BP8 FAM90A1 FAM153A LRRC52 GOLGA8K
TSKS ALMS1 TBC1D3I ACTL9 CDK11A CIMIP4 LRRC37A9P TMEM191B SUMO1P1 ZP3RP OR5E1P TBC1D3H CCER1 GOLGA6L4 LRRC37A11P UBE2DNL AGAP13P TBC1D3 HSFY2 ACTL7A GARIN1A SSMEM1 LRRC37A3 AKNAD1 MEIOC
DBIL5P ISG20L2 ZMYND15 DNAAF3 SEMG2 LINC01347 DCAF1 RPL31P57 TBATA LOXHD1 VCY VCY1B ODF2 TSPAN16 MEX3B HCN4 GOLGA8O USP6 HLA-V SPDYE10 VCX2 GOLGA2P9 ADIG ANKRD53 RGPD8
NT5DC4 LPIN1 TSSK3 ZIM2 SPACA4 IQCF6 RNF133 GTF2IP2 DUSP15 SNX33P1 GAS2L1P2 SORBS3 KRT33A TEX26 LRRC37A12P RIMBP3 CEP152 CCDC169-SOHLH2 SEMG1 GOLGA8UP DNAJA1P5 RPL17P43 FAM217A DCDC2C GOLGA8H
SSUH2 FAM209B TP53TG3HP CCDC87 TMCO5A CLPB SOX30 GPX5 FAM209A VCX3B PLCZ1 SPATA18 LRRC74A GOLGA6L9 IGSF9 WDR64 NPIPB15 CCIN RPS6P21 ABT1P1 PRSS54 SPMIP10 JRKL OR4M2 ASPDH
